Organism: Homo sapiens
Source: ChEA3 tissue library, prostate
Content: genes co-expressed with the factor in samples of this tissue

Co-expressed genes (300):
RP5-908D6.1, HMGN1P5, CHIAP1, CD1A, RP11-666A1.7, MPTX1, RP5-1118D24.2, RP5-1053E7.3, RP11-404O13.4, NRBF2P3, CYCSP51, RP5-892F13.2, OR10J2P, RP4-604A21.1, RAD1P2, DPPA2, CD1B, RP11-272L13.2, YTHDF2P1, RP11-190A12.7, RP11-558F24.2, RP5-1065J22.2, RP11-451O13.1, MT2P1, CSF3R,
RP1-228H13.2, RP4-620F22.3, BLACE, RP11-430G17.1, RXFP4, MNDA, ETV3L, MAP2K4P1, PRAMEF1, AKR1B10P2, S100A7A, COX6CP13, RP11-347J14.4, HSPE1P25, CTSS, PTAFR, FGR, RP11-403I13.10, GDPD2, S100A9, RP11-413E1.2, RPS13P2, MTX1LP, SMAP2, FCGR1CP,
MRPL53P1, CD1C, RPS3AP12, RP11-540D14.8, RP11-272L13.4, CD1D, RP4-717I23.2, TNFRSF1B, RP3-477M7.5, RP11-569G9.7, TTC24, HORMAD1, VHLL, RPL39P6, RP11-363H12.1, S100A5, GAPDHP32, TNFSF11, TUBBP10, VSIG8, CD53, FTH1P22, NTRK1, TIPE2, DNAJB7,
ABC13-48559800H2.1, SDHDP6, RPL26P9, CLCA3P, RP11-82K18.2, THEMIS2, UTS2, CDC42SE1, SPACA7, INKA2, GNAT2, FCER1A, TMEM221, RPL7AP15, PSMD8P1, AIM2, FCRL3, PADI4, FCRL6, AQP10, SEC63P1, NPM1P39, RP11-216N14.5, FCRL1, FABP2,
CTD-2547L16.3, NADK, FNDC7, CFAP45, RP11-603J24.7, ZDHHC18, RP5-849H19.2, PADI6, XXBAC-BPG111L9.8, RP4-789D17.4, FCGR1A, KRT8P45, S100A8, VRTN, MIOX, RP11-430H12.2, RP11-231P20.5, HMGN2P17, MINDY1, LRRC71, DBIL5P2, PADI2, CIMAP2, THEM5, CTC-539A10.7,
ANKRD55, CELF3, AGO4, C2orf80, SH2D2A, RP11-274B21.12, HSD3BP4, AC243756.1, CYCSP52, UBQLN4P1, RP11-216N14.7, APOC1P1, PIK3CD, CTBP2P8, RP11-462B18.1, PRDM9, C2CD4D, LLNLF-173C4.2, RP11-101O6.2, CD52, CDNF, RP11-759F5.1, ELMOD1, RP11-334A14.2, RPL12P14,
MROH7-TTC4, PGA3, CYP7A1, SIGLEC16, GARIN2, IL6R, DAOA, RP1-125I3.4, RP11-175P13.3, RPEP3, AL138479.3, FCRL2, RP11-235D19.2, RP11-182I10.2, UBE2D3P3, RP11-492D6.3, ANXA9, RP11-475E11.2, LAPTM5, PRR27, NR0B2, KCNAB2, MADCAM1, KRT17P5, FOXI3,
MYBPC3, GAD2, RP11-182I10.1, POU5F1P4, C8B, RPS6KA1, UBE2L5, XKR8, SLC2A14, RP3-476K8.4, STK40, RP11-4K3__A.3, AC009977.1, RP11-1348G14.1, KRT17P7, AC242988.1, TERB2, CFAP52, TSEN15P2, ODCP, DPYD, OR7A5, C1orf162, LLNLF-173C4.1, GBP5,
CYP21A1P, HTR3B, RP11-680E19.1, RP4-593M8.1, TCL1A, TMCO2, RP1-21O18.3, FCGR1BP, KIF19, CAGE1, CNGB3, PRDM14, RP4-728D4.3, SNHG28, TRIM46, RP11-606M12.1, TCF24, CD5L, XCR1, PYHIN1, CH17-472G23.1, CXXC1P1, KRT18P59, S100A3, PINLYP,
AL365181.1, RP11-454P7.3, NAP1L4P1, TSACC, ATP1B4, INHBE, DCST1, DDX11L1, GAPDHP33, LENEP, RP11-531F16.3, PTGES3P1, HTR5A, FAM180A, CA14, SLAMF8, AMPD2, H2BC20P, ST8SIA6, ZIM3, CH17-385C13.2, BHMT, AL445183.1, RP5-1155K23.4, AC241377.1,
RP11-460I13.6, RP11-335E14.1, RP11-108M9.5, NOC2LP2, IMPG2, RP4-641G12.3, OR6K1P, PTPN22, LCK, CD2, TMPRSS11BNL, RPL5P4, S100A12, HSPD1P6, RP11-428G5.7, CD160, RIT1, PRDX3P2, CIMIP5, RP11-597G23.1, TMPRSS12, OTUD6A, AC005086.1, PFN1P8, SLC2A3P2,
PLEKHO1, PAX4, TSPAN2, MT1XP1, PNPLA1, DENND4B, CTBS, TTBK1, ZNF736P9Y, CH17-270A2.2, RP4-803A2.2, UGT2B4, KRT18P57, AL365202.1, S100A4, TNFRSF8, RUNX3, RP5-859M6.1, GFAP, CTD-2021A8.3, RP3-426I6.2, DOCK8-AS1, EPB41, RPS26P15, USH1G

Transcription factor: SKOR2 (SKI family transcriptional corepressor 2)
